Organism: Homo sapiens
Source: Rat Genome Database disease ontology annotations
Evidence codes: IAGP association of genotype and phenotype; ISS sequence or structural similarity

Genes annotated directly (1):
- MSH5 (mutS homolog 5): IAGP from OMIM; ISS from MouseDO

Disease: primary ovarian insufficiency 13
A primary ovarian insufficiency that has material basis in homozygous mutation in the MSH5 gene on chromosome 6p21.
Identifier: DOID:0080870
Synonyms: POF13; premature ovarian failure 13
Parent terms: is a autosomal recessive disease; is a primary ovarian insufficiency
